Organism: Mus musculus
Source: Mouse Genome Informatics, Mammalian Phenotype annotations of single-gene genotypes

Genes whose perturbation gives this phenotype (32):
- Sox10 (SRY (sex determining region Y)-box 10): Sox10<gt>/Sox10<gt> PMID:3855546
- Mhdadcc2: Mhdadcc2/?
- Mgrn1 (mahogunin, ring finger 1): Mgrn1<md-nc>/Mgrn1<md-nc> PMID:12560552; Mgrn1<md>/Mgrn1<md> PMID:12560552; Mgrn1<md-4J>/Mgrn1<md-4J>; 2 more
- Oca2 (oculocutaneous albinism II): Oca2<p-7R>/Oca2<p-7R>; Oca2<p>/Oca2<p-7R>; Oca2<p-103G>/Oca2<p-103G>; 1 more
- Gena381: Gena381/Gena381<+>
- Gna11 (guanine nucleotide binding protein, alpha 11): Gna11<Mhdadsk7>/Gna11<+> PMID:12533510; Gna11<Mhdadsk7>/Gna11<Mhdadsk7> PMID:12533510
- Gena40: Gena40/Gena40<+>
- Reph8: Reph8<1R>/Reph8<+>; Reph8<1R>/Reph8<1R>
- ao (apampischo): ao/ao PMID:5800997
- Atrn (attractin): Atrn<mg-6J>/Atrn<mg-6J> PMID:11444801; Atrn<mg-3J>/Atrn<mg-3J> PMID:11444801; Atrn<mg>/Atrn<mg> PMID:11444801; 3 more
- Gs (greasy): Gs/Y
- Mhdadsk8: Mhdadsk8/Mhdadsk8<+> PMID:12533510
- Gnaq (guanine nucleotide binding protein, alpha q polypeptide): Gnaq<Mhdadsk1>/Gnaq<+> PMID:12533510; Gnaq<Mhdadsk10>/Gnaq<+> PMID:12533510; Gnaq<Mhdadsk1>/Gnaq<Mhdadsk1> PMID:12533510; 2 more
- Cux1 (cut-like homeobox 1): Cux1<tm1Ejn>/Cux1<tm1Ejn> PMID:9698457
- Stol: Stol<1Jrt>/Y; Stol<1Jrt>/Stol<1Jrt>
- Edar (ectodysplasin-A receptor): Edar<dl-J>/Edar<dl-J> PMID:892445; Edar<Dl-slk2H>/Edar<+>; Edar<Dl-slk2H>/Edar<Dl-slk2H>; 1 more
- Mut778: Mut778/Mut778<+>
- Mc1r (melanocortin 1 receptor): Mc1r<E-so>/Mc1r<E-so>; Mc1r<E-so>/Mc1r<+>; Mc1r<E-so3J>/Mc1r<E-so3J>; 1 more
- Sox18 (SRY (sex determining region Y)-box 18): Sox18<Mhdadcc1>/Sox18<Mhdadcc1> PMID:12533510; Sox18<Mhdadcc1>/Sox18<+> PMID:12533510; Sox18<tm1Koop>/Sox18<tm1Koop> PMID:11094083; 2 more
- Hephl1 (hephaestin-like 1): Hephl1<cw>/Hephl1<cw> PMID:5911159
- Mut640: Mut640/Mut640<+>
- Pepd (peptidase D): Pepd<dal>/Pepd<dal> PMID:18821597; Pepd<dal>/Pepd<dal> PMID:21472842
- Mut1045: Mut1045/Mut1045<+>
- Skc45: Skc45/Skc45<+>
- a (nonagouti): A<mhdadcc4>/A<mhdadcc4> PMID:12533510; a<jl10>/a PMID:1896452; a<jl41>/a PMID:1896452; 9 more
- Uml: Uml/?
- Sik2 (salt inducible kinase 2): Sik2<tm1Htake>/Sik2<tm1Htake> PMID:20819186
- Trp53 (transformation related protein 53): Trp53<tm2Brd>/Trp53<tm2Brd> PMID:12432262
- Cbl (Cbl proto-oncogene): Cbl<tm2Wlan>/Cbl<tm2Wlan> PMID:16211006; Cbl<tm1Ddlb>/Cbl<tm2Wlan> PMID:16211006
- Mitf (melanogenesis associated transcription factor): Mitf<tm5.1Arnh>/Mitf<Mi-wh> PMID:22367038; Mitf<tm7.1Arnh>/Mitf<Mi-wh> PMID:22367038; Mitf<tm6.1Arnh>/Mitf<Mi-wh> PMID:22367038
- Tmem79 (transmembrane protein 79): Tmem79<ma>/Tmem79<ma>
- Drd2 (dopamine receptor D2): Drd2<tm1Mok>/Drd2<tm1Mok> PMID:9140068

Phenotype: darkened coat color
amount and distribution of yellow pigment (phaeomelanin) relative to black or brown pigment (eumelanin) is decreased when compared to wild-type agouti
Identifier: MP:0005409
Synonyms: darkened coat colour
Parent terms: is a abnormal agouti pigmentation
